Organism: Candidozyma auris
Source: Gene Ontology annotations
Aspect: biological process
Evidence codes: IEA electronic annotation

Genes annotated directly (1):
- CJI97_004015: acts upstream of or within, IEA

GO term: telomere maintenance via telomerase
The maintenance of proper telomeric length by the addition of telomeric repeats by telomerase.
Identifier: GO:0007004
Synonyms: telomerase-dependent telomere maintenance
Parent terms: is a RNA-templated DNA biosynthetic process; is a telomere maintenance via telomere lengthening
